PAN complex
Drosophila melanogaster, Gene Ontology annotations

A complex that possesses poly(A)-specific ribonuclease activity; catalyzes the message-specific shortening of mRNA poly(A) tails. Contains at least two subunits, known as Pan2p and Pan3p in Saccharomyces.

Identifier: GO:0031251
Synonyms: poly(A) nuclease complex
Parent terms: is a exoribonuclease complex; part of cytoplasm
Aspect: cellular component
Evidence codes: IBA biological aspect of ancestor; IEA electronic annotation; ISS sequence or structural similarity

Genes annotated directly (2):
- PAN2 (Poly(A)-binding protein-dependent poly(A) ribonuclease 2): part of, IEA; ISS; IBA
- PAN3 (Poly(A) specific ribonuclease subunit PAN3): part of, IEA; IBA
